Organism: Canis lupus familiaris
Source: Gene Ontology annotations
Aspect: biological process
Evidence codes: IBA biological aspect of ancestor; IEA electronic annotation

Genes annotated directly (4):
- CD63 (CD63 molecule): involved in, IEA
- LIMS1 (LIM zinc finger domain containing 1): involved in, IBA; IEA
- LIMS2 (LIM zinc finger domain containing 2): involved in, IEA
- VTN (vitronectin): involved in, IEA

GO term: positive regulation of integrin-mediated signaling pathway
Any process that activates or increases the frequency, rate or extent of integrin-mediated signaling pathway.
Identifier: GO:2001046
Synonyms: positive regulation of integrin-mediated signalling pathway
Parent terms: is a positive regulation of signal transduction; is a regulation of integrin-mediated signaling pathway
Regulates: positively regulates integrin-mediated signaling pathway
